Organism: Homo sapiens
Source: RegNetwork

Targets (40):
- CAPN10 (calpain 10)
- CASP2 (caspase 2)
- CASP3 (caspase 3)
- CASP7 (caspase 7)
- CASP8 (caspase 8)
- CBFB (core-binding factor subunit beta)
- CCND1 (cyclin D1)
- CD36 (CD36 molecule (CD36 blood group))
- CD6 (CD6 molecule)
- CDKN1A (cyclin dependent kinase inhibitor 1A)
- CFLAR (CASP8 and FADD like apoptosis regulator)
- CLDN7 (claudin 7)
- CLEC4G (C-type lectin domain family 4 member G)
- DNASE1 (deoxyribonuclease 1)
- EP300 (EP300 lysine acetyltransferase)
- FADD (Fas associated via death domain)
- HDAC1 (histone deacetylase 1)
- HDAC2 (histone deacetylase 2)
- HDAC4 (histone deacetylase 4)
- HDAC5 (histone deacetylase 5)
- HES1 (hes family bHLH transcription factor 1)
- HSPD1 (heat shock protein family D (Hsp60) member 1)
- ICAM3 (intercellular adhesion molecule 3)
- ING1 (inhibitor of growth family member 1)
- ING4 (inhibitor of growth family member 4)
- JAG1 (jagged canonical Notch ligand 1)
- MMP9 (matrix metallopeptidase 9)
- MYC (MYC proto-oncogene, bHLH transcription factor)
- PEA15 (proliferation and apoptosis adaptor protein 15)
- RUNX1 (RUNX family transcription factor 1)
- SMAD3 (SMAD family member 3)
- SMURF1 (SMAD specific E3 ubiquitin protein ligase 1)
- SMURF2 (SMAD specific E3 ubiquitin protein ligase 2)
- TCF4 (transcription factor 4)
- TIAL1 (TIA1 cytotoxic granule associated RNA binding protein like 1)
- TIMP1 (TIMP metallopeptidase inhibitor 1)
- TLE1 (TLE family member 1, transcriptional corepressor)
- TRAF6 (TNF receptor associated factor 6)
- TXN2 (thioredoxin 2)
- WNT4 (Wnt family member 4)

Regulator: RUNX3 (RUNX family transcription factor 3)
